Organism: Caenorhabditis elegans
Source: UniBind robust binding sites
Method: ChIP-seq peaks with a well-placed motif match, within 500 bases of a transcription start site

Genes with a site, most supported first (2890):
nlp-40, haf-4, Y51F10.7, Y20F4.11, Y71F9B.9, linc-167, F21A9.1, azin-1, R12E2.8, acbp-1, pfkb-1.1, tent-5, frm-4, pgp-2, ech-1.2, C10G11.12, C10G11.17, K04F10.1, R10A10.1, dhod-1, T10B11.5, scav-6, F26A3.4, taf-5, F30F8.5,
dhs-3, F55H12.7, ZK858.6, pyk-1, cbl-1, C12C8.t2, C12C8.t5, blmp-1, C35E7.t1, dlk-1, hpo-13, hprt-1, ttm-5, C08G5.7, T07D3.4, T07D3.9, K02E7.6, fbxc-19, C52E2.4, C52E2.5, trpl-5, math-42, R52.11, F42G2.9, F42G2.10,
linc-8, sri-39, F33H12.7, F22E5.17, nhr-119, C16C8.t1, C16C8.t2, C16C8.24, cgt-3, 21ur-12205, F59G1.14, K03H9.8, linc-138, mthf-1, dab-1, sptf-2, acs-7, chil-23, 21ur-14693, nlt-1, F27E5.9, hacl-1, B0334.19, ghi-1, ctsa-1.2,
Y57A10A.14, daf-22, F49C5.t2, dct-18, cyd-1, cup-14, F19H8.t1, osta-3, tig-3, lec-6, clec-150, R06B10.8, fbxa-49, fbxa-35, hsp-60, C39B5.10, fbxa-9, Y54F10AM.8, cest-25, pho-9, 21ur-15373, nipa-1, prk-2, mpc-1, ugt-62,
alh-1, dnpp-1, let-767, oatr-1, C16A3.14, mel-32, F23F12.13, lim-8, F28F5.6, F28F5.11, F37C12.10, F37C12.21, gsp-2, pcp-1, F10E9.13, F10E9.15, mig-10, F42H10.6, F42H10.14, F54F2.13, C40H1.7, gpdh-2, F40F12.9, cbp-3, gda-1,
obr-1, crh-1, Y56A3A.6, Y75B8A.28, Y111B2A.32, Y111B2A.33, acaa-2, act-5, T12D8.5, rml-1, mir-269, sma-10, spl-1, F56A11.12, faah-3, prmt-6, smf-3, zip-11, ltah-1.2, F37C4.6, F37C4.8, srz-62, clec-78, R07C12.2, R08C7.12,
M01H9.4, M01H9.8, M01H9.9, ZK185.3, elo-5, 21ur-7851, aat-4, T13A10.1, 21ur-7204, 21ur-14252, 21ur-14864, paqr-1, C17H12.8, cest-10, D2024.14, elo-3, ifo-1, Y40C5A.20, Y40C5A.21, pitr-1, C08G9.9, praf-3, F21D5.3, fbl-1, chca-1,
cka-1, fat-4, ipla-7, 21ur-14738, tkt-1, unc-43, F13H10.3, F13H10.8, F13H10.10, F13H10.11, T12G3.2, T12G3.9, ugt-65, irg-4, pgp-1, mbug-1, K10D11.2, W02A2.9, ugt-22, 21ur-2202, 21ur-15276, 21ur-6874, 21ur-13467, 21ur-1266, 21ur-3629,
21ur-1379, ent-4, 21ur-3242, 21ur-1610, 21ur-4072, 21ur-5733, 21ur-10007, 21ur-10431, 21ur-15083, 21ur-10283, 21ur-2469, 21ur-8945, 21ur-1984, 21ur-12080, 21ur-13889, 21ur-1506, 21ur-15701, 21ur-8564, 21ur-9115, 21ur-8859, 21ur-8450, 21ur-6544, linc-60, 21ur-404, 21ur-12537,
21ur-5661, 21ur-7379, Y105C5B.9, 21ur-6618, gln-3, 21ur-2369, 21ur-12855, 21ur-13200, 21ur-7757, 21ur-4158, 21ur-4922, 21ur-8064, 21ur-12342, 21ur-15103, 21ur-248, 21ur-3774, 21ur-6488, 21ur-3658, 21ur-3097, 21ur-6650, 21ur-7280, 21ur-3826, mfsd-8.1, 21ur-3303, 21ur-2615,
21ur-9371, C49C3.10, elo-2, lipl-5, Y39D8A.1, nhr-130, srh-2, trm-2A, T21H3.1, gtnt-42, dod-3, F54E2.1, srj-49, Y73C8B.3, Y73C8B.9, ugt-64, cyp-35A5, exc-15, elt-7, H23N18.6, srr-6, 21ur-13377, cpt-4, C35A11.4, acl-6,
T05C3.6, hpo-15, gcst-1, galt-1, F31F7.1, lec-10, fut-2, cpr-4, 21ur-14330, T15B7.8, F10D2.8, cyp-35A2, sptl-2, K07C11.8, asp-12, lmd-3, B0507.3, asp-2, H24G06.2, K06A4.7, his-37, sulp-8, hrg-3, ZK856.5, chpf-1,
nhr-232, F29F11.7, F29F11.8, F29F11.15, F29F11.21, T28B11.5, T28B11.1, F28H7.3, D1054.18, D1054.23, F58B4.5, T04C12.8, act-1, T04C12.16, T04C12.25, T04C12.30, H12C20.7, F35B12.10, F35B12.12, R13H4.13, T28H10.2, lgmn-1, nid-1, C26E1.2, frm-10,
ttr-44, cav-2, F35E12.9, mtl-2, T08G5.1, hsp-16.20, hsp-16.21, F08H9.10, F08H9.14, ret-1, W06A7.6, bath-36, Y75B12B.16, srw-14, cpr-3, nhr-291, C29F3.7, F21A3.11, T10C6.15, oac-18, comt-2, cpl-1, clc-13, F49H6.16, srh-237,
F40D4.12, F40D4.16, F47H4.2, fbxa-134, fbxa-108, twk-33, R10E8.1, B0462.1, C08E8.12, C08E8.15, ZK228.3, ZK228.t1, hmit-1.1, Y51A2D.13, Y69H2.9, Y39B6A.5, M04C3.1, M04C3.5, Y43F8B.2, srh-166, Y38H6C.24, pha-4, F38A6.6, F38A6.7, ugt-46,
ifd-2, F53H8.3, rncs-1, ztf-13, lbp-3, F11D5.1, ckc-1, aex-4, K03C7.14, hrg-1, R02E12.9, amt-4, T13H2.7, T13H2.9, K02G10.9, K02G10.14, R08E3.3, C42D8.1, H28G03.2, dpyd-1, dlg-1, C25F6.11, C25F6.26, W01C8.5, W01C8.13,
cyp-43A1, T25B2.2, lro-1, 21ur-12998, lmp-1, ets-4, cpr-6, dhs-28, sur-5, pcyt-1, spp-14, K09F5.9, cdd-1, ifd-1, ajm-1, C35B8.3, B0272.4, ZK899.3, gst-36, R07B1.5, R07B1.18, W07E11.1, W07E11.7, oac-14, F09B9.8,
ZC504.9, ZC504.12, F59F3.10, ldb-1, clc-1, prx-12, F08B12.4, T25C12.10, sfxn-1.5, gst-42, D1053.2, nspa-9, mir-239.2, C34E11.9, C34E11.20, pycr-1, scd-1, linc-142, ugt-50, F17H10.1, F48C11.6, K08H2.10, C29F7.2, C33G3.4, kola-4,
mrp-5, F45B8.9, F09B12.3, F39D8.3, mocs-1, sgk-1, F01G12.t1, F01G12.15, acdh-7, T25G12.15, T25G12.1, lec-9, W04C9.2, W04C9.6, acs-13, wwp-1, Y65B4BR.10, mig-1, haf-6, K12C11.3, Y73E7A.3, egl-30, C53H9.4, slc-17.6, cars-1,
cpz-1, W10C8.9, W10C8.13, W10C8.16, rpl-10a, Y71F9AL.9, Y71F9AL.19, Y71F9AL.20, dnj-28, supr-1, Y54E10A.29, T28F2.t1, larp-5, guk-1, inx-15, suco-1, R12E2.13, ugt-26, acl-11, app-1, lfe-2, dhs-2, nath-10, 21ur-11585, zipt-2.4,
obr-4, T09B4.5, T09B4.21, T09B4.t1, T09B4.4, T05E7.1, K06A5.10, acr-11, K02F2.11, W01A8.8, crml-1, gcsh-2, kbrl-1, asic-2, T28F4.4, T28F4.8, D2030.2, C36B1.6, C36B1.13, rps-15, F36A2.9, vps-13A, hgo-1, sls-2.6, sls-2.7,
W06D4.3, aqp-9, K07A1.t1, K07A1.19, rsl-24D1, nhr-49, mekk-3, clc-14, ubc-25, F46A8.1, pgrn-1, tmem-189, F58D5.2, F58D5.t1, F14B6.6, asah-1, gale-1, pals-2, pals-6, pals-14, F22G12.8, F22G12.4, F22G12.t1, ndx-4, Y37H9A.5,
pry-1, etr-1, T25D3.5, alg-2, T07D3.6, T07D3.5, clec-44, clec-43, lin-42, aat-7, bath-46, bath-47, fbxa-162, nhx-6, btb-9, math-40, math-10, gba-1, ZK1240.2, ZK1240.6, ZK1240.1, ZK1240.8, F43C11.7, fbxa-4, sri-38,
C41H7.2, C41H7.10, Y25C1A.t1, Y25C1A.t2, ZC239.16, C17F4.7, btb-17, Y46D2A.1, W10G11.t1, W10G11.t2, mth-2, mth-1, nhr-273, nhr-16, M03A1.t1, M03A1.t2, M03A1.10, M03A1.11, M03A1.12, ipla-1, mpk-2, C04G6.11, sahd-1, C17G10.11, col-74,
F13H8.11, F13H8.1, upb-1, C32D5.14, C32D5.7, gyf-1, C18H9.6, C04A2.16, pmp-1, C44B7.17, lst-6, lst-5, ctsa-3.1, aqp-1, prx-13, ada-2, C30G12.9, C30G12.10, ZK1290.14, alfa-1, B0495.7, T05A6.15, T01H3.7, ZK675.7, nrf-6,
gpcp-2, F54C9.3, prx-5, B0457.6, C18E9.5, T24B8.3, T24B8.22, jun-1, sym-2, gst-13, ugt-58, gstk-1, cyp-13A2, aakg-5, 21ur-14218, asah-2, C14A4.6, cdl-1, C47G2.14, C05D12.2, C05D12.3, vha-6, W02B12.1, dnj-13, F54D5.18,
F54D5.22, F07A11.10, T27D12.8, T27D12.10, cnt-1, clec-8, Y38E10A.22, Y38E10A.t1, Y38E10A.31, Y46G5A.36, clec-62, clec-63, hphd-1, F18A11.8, F18A11.10, F18A11.11, E01G4.3, mir-4929, drr-1, nep-17, phdh-1, F08G2.10, F08G2.13, sre-44, W07G1.9,
sre-48, F01D5.1, K04B12.2, K04B12.8, vnut-1, cysl-2, spsb-1, H10E21.1, sqst-5, F30H5.4, T19C3.11, K02F3.2, fbxa-59, clc-26, F58B6.1, Y71D11A.7, Y119D3B.21, Y82E9BR.5, fbxa-138, pals-19, fbxa-73, 21ur-11898, 21ur-10824, W04B5.3, W04B5.5,
21ur-12499, W04B5.2, gpa-17, F45H7.t1, C34C12.9, hmit-1.3, C54C6.7, mrps-31, T24A11.6, T24A11.9, T24A11.10, T24A11.11, cyp-25A2, R10E9.3, tif-1A, C36E8.11, wht-3, xbp-1, B0285.14, B0285.17, txbp-3, K10D2.10, ZC395.5, ZC395.12, C05D2.8,
rbm-26, B0244.7, B0244.9, B0244.10, C28H8.14, frm-2, wht-1, rotr-1, wht-7, 21ur-11634, nfm-1, F42A10.t1, F42A10.t2, F42A10.11, F42A10.12, F42A10.9, F42A10.7, F47D12.9, dlc-1, T26A5.10, srv-1, rpn-6.1, F57B9.1, odd-1, B0280.19,
B0280.20, sls-2.16, B0280.22, nspg-6, gsto-1, aco-2, eef-1B.1, F54H12.9, K12H4.7, tsp-2, ZC262.13, prx-19, spk-1, rheb-1, unc-16, ZK1098.13, hlh-11, F58A4.16, ncx-7, R10E11.5, T16G12.1, T20G5.15, nex-2, spp-1, Y39A1A.21,
Y39A1A.22, T28D6.t2, T28D6.11, sbp-1, Y56A3A.33, zip-12, Y75B8A.63, aqp-11, Y38C1AA.1, dsc-4, pxmp-4, Y66H1A.5, Y66H1A.9, hum-8, Y55F3BR.11, clec-165, F38A1.11, clec-168, C34H4.2, Y41D4B.17, Y41D4A.4, Y41D4A.6, ccm-2, Y38F2AR.12, Y54G2A.52,
mca-3, bris-1, clec-67, clec-72, 21ur-13241, clec-76, K08D10.10, R07C12.1, M01H9.3, trx-3, H06H21.8, 21ur-15151, B0350.t1, 21ur-5229, 21ur-3644, B0350.73, C46G7.1, 21ur-12657, 21ur-4068, 21ur-2480, 21ur-4200, 21ur-12881, 21ur-9606, asp-9, 21ur-4577,
21ur-7199, 21ur-11274, C49A9.6, ugt-24, C49A9.3, 21ur-7564, F58F9.6, 21ur-8190, acox-3, 21ur-5541, 21ur-11313, 21ur-1534, 21ur-9114, gtnt-2, 21ur-10331, cest-5.2, adah-1, rps-4, srlf-7, C42D4.17, his-61, his-62, dif-1, nhr-8, C50F7.5,
C33H5.13, C06A6.4, mir-83, C06A6.9, arp-11, C26B2.12, faah-2, clec-51, C07G1.10, serp-1.2, aagr-1, 21ur-14060, spp-8, F21D5.7, linc-97, bre-1, nhr-11, nrfl-1, C01F6.13, 21ur-5749, F49C12.7, ugt-21, elo-1, F56H11.8, F56H11.11,
spp-18, gta-1, F13B12.3, ugt-44, svct-1, R09H10.3, F56C4.4, F13E9.13, lgg-2, F36H1.15, fkb-1, cpt-2, R07H5.13, R07H5.14, C05C12.4, wht-2, C10C6.13, mir-8207, T12A7.2, par-5, M117.3, M117.11, M117.12, F35G2.20, ltah-1.1,
F53B2.8, rbd-1, clec-186, ZK896.5, 21ur-13253, K08D8.6, K08D8.8, K08D8.3, K08D8.5, F55G11.8, F55G11.2, K10D11.3, mbk-2, scl-2, lin-54, rpl-12, ttr-45, 21ur-4340, 21ur-5998, 21ur-7854, 21ur-13201, 21ur-5281, 21ur-5372, 21ur-6161, 21ur-12746,
H12I19.115, F55B11.4, 21ur-3224, 21ur-11028, 21ur-8524, 21ur-6561, 21ur-865, 21ur-12748, F13G11.t1, F13G11.145, 21ur-5138, 21ur-4971, 21ur-4020, 21ur-2135, 21ur-1655, 21ur-4564, 21ur-12911, 21ur-11083, 21ur-6860, 21ur-10411, Y105C5A.13, 21ur-5, 21ur-3369, 21ur-189, 21ur-4440,
21ur-4102, 21ur-2485, 21ur-10901, 21ur-14482, Y43D4A.t1, 21ur-53, 21ur-8851, kola-5, C49C3.9, F08A7.1, cpr-5, oac-32, T10B5.7, T08B1.1, C24B9.3, folt-2, lys-7, T24A6.20, R08F11.1, btb-21, cyp-34A9, rft-2, gtnt-28, mlk-1, F08F3.12,
F25B4.8, F44E7.4, F44E7.17, nhr-142, F44E7.9, ZC250.4, ZC250.9, C10F3.15, K12B6.9, T28C12.t1, F13H6.11, bcl-11, F13H6.9, T05H4.16, T05H4.11, 21ur-14753, mdh-1, twk-10, K04A8.t3, spp-26, mir-70, pmp-5, W02F12.4, unc-70, K11C4.6,
K11C4.7, odc-1, K11C4.13, npa-1, nhr-135, F26D11.15, snap-1, D1014.4, C16D9.11, asp-6, asp-5, F52E1.14, bus-6, his-5, his-6, vps-60, F28A12.5, F28A12.9, magu-2, nhr-143, F21C10.10, T18H9.9, glo-4, F07C3.11, F07C3.9,
C50F4.1, ztf-9, ZK287.11, K08H10.13, lea-1, R04B5.5, ugt-17, C51E3.10, lys-1, linc-38, Y32F6B.1, F29F11.9, D1054.5, saeg-1, dhs-18, T04C12.14, act-2, T04C12.18, T04C12.23, T04C12.24, T04C12.19, mboa-2, cln-3.1, T03F7.7, K03B8.t1,
21ur-12485, K03B8.18, aat-6, T11F9.24, T11F9.25, nhr-68, dhs-20, zip-10, F46F3.6, F46F3.15, F46F3.23, T04F3.6, T04F3.11, adh-1, K12G11.7, K12G11.8, cpr-1, C52E4.17, tomm-20, F23H12.3, C14C10.8, psme-4, T07F10.9, T16G1.7, T16G1.6,
T16G1.4, lap-2, W07G4.11, W07G4.5, C34B4.2, eat-6, B0365.10, clec-41, zip-5, nhr-168, F32H5.1, cpz-2, Y2H9A.4, C50B8.5, T01D3.6, lbp-7, sptl-3, cest-1.2, fntb-1, dlat-1, unc-112, ZC412.15, C01G10.7, ahsa-1, srw-70,
ZK1037.6, T26H5.4, gst-38, oac-20, F36G9.17, T10C6.6, nhr-176, cth-1, skr-3, fbxa-88, cyp-33D1, gst-22, cyp-37B1, oac-6, C31A11.13, T19C9.8, fbxa-187, Y20C6A.1, C06H5.6, clec-42, R10E8.8, R10E8.4, R10E8.6, ncs-5, hrg-10,
Y39B6A.1, sqst-3, C43D7.7, C25F9.5, Y43F8B.23, Y43F8C.13, ani-3, clec-50, clec-258, linc-81, Y60A3A.24, Y113G7A.13, Y44A6D.3, amx-3, ifc-2, vpat-1, R193.2, R193.6, C52B11.5, ttr-37, tts-1, F09E10.10, F09E10.14, T24C12.3, peb-1,
T14F9.16, T14F9.20, T14F9.22, T14F9.t1, T01B6.7, linc-150, mir-75, F52H2.3, F52H2.15, H01M10.1, clec-265, cnnm-3, pccb-1, hrg-11.2, C12D12.1, ttr-48, T19D2.5, T19D2.7, linc-112, F48D6.5, F48D6.6, ets-10, 21ur-13027, dpy-23, R160.8,
F02E8.7, F02E8.8, dgk-2, F46H6.8, nhr-35, 21ur-11723, tmem-135, F39C12.1, K05B2.2, K05B2.9, ZC449.7, C31H2.4, nspg-14, Y34B4A.13, F35C8.5, scav-1, mboa-3, C54G7.16, egl-13, F13D11.4, kynu-1, C34H3.16, C15B12.2, C15B12.1, nhr-137,
C56E10.5, abts-4, sgca-1, M03A8.3, F41C6.7, F14B8.13, otpl-3, clec-86, C55B6.1, C55B6.6, lron-7, spp-3, T08A9.t1, T08A9.15, C07D8.6, apy-1, ZK154.t3, ZK154.t4, ZK154.8, unk-1, K07E3.4, catp-5, C02B8.6, R09F10.1, R09F10.16,
F40B5.6, F40B5.7, F40B5.2, F08F1.3, mec-10, F53A9.8, asns-2, C28G1.2, sec-15, C28G1.9, C28G1.t2, C28G1.t3, C28G1.10, ZK899.1, 21ur-15001, F49E2.8, scav-5, ugt-23, F19C6.9, F19C6.11, cbs-1, acl-5, R07E3.4, F59F5.3, M79.11,
M79.14, pgp-6, del-5, W02H3.t1, R08B4.10, C34F6.7, idh-2, C34F6.18, snrp-40.1, F08G12.3, asm-2, F48C5.3, F48C5.8, hrg-11.3, sdc-2, F54F7.8, C49F5.9, sma-5, cdf-2, T14G8.5, R04D3.t2, sir-2.2, F46G10.4, F18H3.4, K11E4.t2,
obr-3, hlb-1, T21H8.7, T21H8.8, ceh-37, K06G5.5, K06G5.10, E02H4.7, gcsh-1, C05G5.1, wshc-2, tatn-1, F42D1.7, F42D1.13, C02D4.t1, C02D4.10, Y15E3A.5, C33A11.2, svh-5, psa-3, K09E9.12, acox-1.6, acl-1, F09C8.1, nas-39,
F59C12.t3, F59C12.11, tag-343, linc-100, got-1.2, T20F7.3, C30E1.8, ptrn-1, Y40C7B.4, C53C11.2, R106.4, mir-63, H18N23.2, cgt-2, C53D5.5, ptr-21, Y18H1A.11, glrx-10, Y34D9A.8, Y48G8AL.13, K12C11.6, Y71G12B.35, Y71G12B.42, tag-96, trpp-10,
dot-1.1, etfb-1, F32B5.17, F32B5.6, lin-17, snr-7, W03D8.8, W03D8.2, W10C8.8, W10C8.12, W10C8.7, W10C8.11, C45E1.6, C45E1.9, cdap-2, Y47G6A.5, Y47G6A.22, mpc-2, uba-5, clec-53, let-504, srrt-1, inx-16, ppw-1, gcy-28,
zig-9, Y119C1B.13, Y119C1A.1, ugt-25, C46H11.2, Y110A7A.15, Y110A7A.21, npp-6, spd-5, erm-1, ppk-1, F55A12.12, F55A12.13, F55A12.14, 21ur-14736, lron-8, nlp-62, F33D11.t1, F33D11.14, rnf-1, ints-1, haf-9, nmrk-1, trak-1, C48E7.12,
C10G11.14, ima-2, ZC308.5, dad-1, tre-1, F57B10.17, F48A9.5, W02D3.4, mek-5, dpf-3, T21G5.10, let-383, linc-53, C30F12.2, idhg-2, plin-1, W01A8.2, kin-14, K07G5.5, let-522, M05B5.7, M05B5.9, C01H6.4, dhp-1, ztf-2,
F13G3.13, F13G3.14, ttx-7, C15A11.7, T28F4.7, C26C6.9, C26C6.13, C26C6.14, dcp-66, ndub-7, mce-1, etfa-1, T23G11.1, F27D4.4, F27D4.9, T22C1.11, T22C1.17, C54G4.16, K04G2.13, kri-1, T19A6.1, slc-25A42, cfim-1, DY3.9, F29D10.6,
F29D10.7, F55H12.3, mef-2, ent-6, F16A11.1, C17E4.16, nkb-1, irx-1, C36F7.10, T05F1.11, C16C2.9, C16C2.10, K02A11.8, K02A11.9, K10C3.4, K10C3.9, K10C3.10, T23H4.t1, epg-8, nubp-1, mut-16, dao-5, ced-12, Y106G6E.7, wts-1,
T20F10.2, tag-353, F25D7.9, F25D7.11, Y106G6H.1, clc-15, H36N01.2, R13H8.5, bath-25, Y52B11A.16, Y52B11A.17, Y52B11A.20, anr-46, M04D5.3, prel-3, F11A6.4, F11A6.13, T02G6.10, dhhc-2, M01G12.9, M01G12.8, pars-2, dpsm-1, acox-1.4, Y26D4A.21,
Y40B1A.5, C01A2.6, C01A2.10, vps-28, W09C5.15, W09G3.6, F47G4.13, gpdh-1, Y105E8B.9, K05C4.2, aex-5, T01D1.8, K01A2.3, K01A2.15, clec-10, R07C3.16, math-34, pod-2, dlhd-1, vig-1, 21ur-13751, C13A10.1, math-45, math-38, btb-15,
fbxa-163, math-27, math-4, math-15, math-14, ZK250.13, math-44, math-21, math-35, gba-2, ZK1240.5, ZK1240.9, ZK1240.3, fbxa-182, F42G2.5, F42G2.7, F29A7.4, K12H6.6, B0454.5, B0454.12, B0454.24, ZC239.13, btb-16, nep-8, W09G10.t2,
W09G10.t3, W10G11.19, F19B10.13, F19B10.1, F19B10.14, K10G6.5, nhr-109, camt-1, dbd-2, F35D11.4, F10G7.5, F26G1.11, btbd-10, aagr-2, ZK546.20, ZK546.18, T27F7.8, F09C12.2, nas-29, F58A6.12, crh-2, C34F11.18, ZK622.4, ZK622.t1, ZK622.8,
agt-2, F09E5.3, C17C3.3, F10C1.9, F55C12.19, F59G1.13, egl-44, T24H7.9, tat-4, T25D10.1, nhr-22, dgk-5, rsp-5, snr-3, C56E6.2, 21ur-14585, epg-5, F54H5.14, T19D12.4, H43E16.1, tsp-10, T14B4.12, T14B4.8, F41G3.18, F31E8.12,
F31E8.10, F31E8.21, tbc-6, pmp-2, adal-1, 21ur-13828, asm-1, B0252.5, B0252.1, mir-8192, art-1, C15F1.13, T02G5.7, T02G5.14, T02G5.15, acdh-12, E04F6.17, maoc-1, dhs-7, F32A5.8, cnep-1, C07D10.5, C07D10.7, ZK1290.13, nhx-2,
B0495.11, B0228.t1, B0228.7, T05A6.13, T05A6.14, T05A6.16, T05A6.19, T05A6.20, rev-1, 21ur-15116, C08B11.11, C08B11.13, K02C4.5, chst-1, C41C4.9, C41C4.11, C41C4.15, drd-1, efl-3, fdgt-2, gbh-2, hgap-2, T01B7.5, K08F8.12, F07H5.3,
agxt-1, npr-20, W07A12.8, arrd-3, ZK1307.1, ZK1320.3, ZK1320.9, mab-3, aqp-10, cyp-13A8, F26C11.1, pho-11, ztf-27, T09F3.6, ZK673.1, clec-143, mab-10, R166.11, M28.8, M28.10, 21ur-14768, gbh-1, F33A8.11, K07C10.t1, K07C10.5,
bigr-1, unc-130, raga-1, B0491.t1, B0491.t2, B0491.11, cisd-1, B0334.20, Y62F5A.12, dhgd-1, F54D5.4, F54D5.23, F54D5.3, F07A11.13, F07A11.14, F07A11.15, alh-8, F44E5.16, F43G6.13, F43G6.17, W03C9.t1, W03C9.11, Y17G7B.8, Y17G7B.25, arrd-8,
C44C11.t2, ras-1, mir-77, srh-70, T21B4.20, vps-2, tiar-2, spds-1, acl-7, hpr-17, F32A11.1, moe-3, Y48C3A.5, C31C9.6, C31C9.7, zipt-2.3, C01B9.1, anr-12, F08G2.12, W07G1.25, Y39G8B.10, Y39G8B.13, F01D5.3, dmsr-6, F57C2.5,
spat-1, C04H5.9, Y46E12BL.9, 2RSSE.4, fbxa-6, npr-30, cTel54X.2, nhr-80, attf-3, fbxa-57, btb-1, C24A1.5, zip-2, linc-37, K02F3.15, clc-19, sucl-2, fbxa-55, fbxa-60, fbxa-54, fbxa-51, clc-23, clc-25, Y34F4.7, Y119D3B.23,
pes-4, fbxa-21, fbxa-61, fbxa-31, fbxa-79, fbxa-80, fbxa-19, fbxa-15, Y82E9BL.19, fbxa-26, fbxa-27, fbxa-25, pals-20, Y82E9BR.14, Y22D7AL.t3, Y22D7AL.17, cht-4, fbxa-74, dpy-1, frl-1, C39B5.16, fbxa-48, fbxa-219, fbxa-66, nhr-121,
E02H9.2, let-805, Y71H2AM.11, Y71H2AM.12, tufm-1, H34I24.2, Y53G8AM.7, mfsd-8.3, pitp-1, T24A11.5, tir-1, rnr-2, B0285.t1, B0285.16, ceh-43, C28A5.t1, C28A5.11, atf-7, M88.10, mab-21, pfas-1, F10F2.10, nifk-1, T04A8.8, B0393.9,
clec-6, R144.12, cid-1, nex-1, T15B12.1, dhs-9, W03A5.2, Y32H12A.8, F48E8.8, D1044.6, F09F7.5, bas-1, C05D2.12, C05D2.13, C05H8.3, C05H8.4, F54E7.6, R12B2.9, R12B2.10, W04D12.2, F25B5.8, F25B5.9, dct-6, T04C9.8, T04C9.11,
rpn-2, C23G10.7, F23F12.3, C09E7.7, ctsa-4.2, dig-1, sma-3, K04C2.3, T07E3.4, T07E3.3, F11H8.t1, ger-1, rpia-1, B0280.9, viro-2, lab-2, alh-12, cls-1, cup-5, ZK112.4, cuc-1, slc-17.3, ran-2, 21ur-11860, C14B9.t1,
C14B9.14, lap-1, C30C11.13, F22B7.9, F22B7.t4, F22B7.15, ugtp-1, R107.2, mrpl-44, mccc-2, M01A8.1, C40H1.8, C40H1.2, baf-1, C48B4.3, acox-1.5, rpac-19, vha-2, ZK632.9, dhhc-4, ZK757.7, cyld-1, F40F12.11, alx-1, K03H1.18,
K03H1.19, ZK1128.10, chc-1, mev-1, jmjd-4, ymel-1, swt-4, Y39A1A.28, cnt-2, smap-1, rib-2, tbb-1, dkc-1, K01G5.11, K01G5.12, mecr-2, Y47D3A.32, Y66D12A.24, Y66D12A.13, ztf-29, Y41C4A.12, Y41C4A.25, maa-1, Y56A3A.37, Y56A3A.38,
pqn-92, zip-1, Y49E10.16, bckd-1A, bre-2, cua-1, mmad-1, shpk-1, dyf-2, sid-2, lit-1, scl-23, kgb-1, asm-3, efn-4, F56A11.8, F56A11.11, C18H7.7, C18H7.11, C05G6.t1, C18H7.16, K11H12.3, W09G12.7, F38A1.17, clec-170,
Y77E11A.18, txt-4, clec-172, C34H4.1, C23H5.8, Y38F2AR.14, daao-1, ubxn-2, clec-83, Y54G2A.18, vrp-1, Y54G2A.28, eel-1, mir-270, T26C12.1, T26C12.2, T26C12.3, M57.t1, Y37E11C.3, kgb-2, Y37E11B.10, madf-9, siah-1, clec-71, clec-174,
clec-75, clec-77, hlh-30, F35F11.4, drd-50, mul-1, K08D10.14, osgn-1, 21ur-12331, tald-1, Y24D9A.6, siss-1, F28E10.5, F19C7.2, nspg-10, nhr-104, 21ur-10967, 21ur-10792, 21ur-10158, 21ur-13380, fbxa-86, 21ur-13790, 21ur-10346, pygo-1, slc-46A,
gba-4, 21ur-7206, 21ur-9599, 21ur-10367, 21ur-13995, 21ur-9596, 21ur-12437, 21ur-8284, 21ur-8480, 21ur-6393, 21ur-6389, 21ur-2239, 21ur-14129, 21ur-8200, C39H7.4, 21ur-1242, 21ur-3796, 21ur-15452, 21ur-12452, 21ur-6751, clec-178, T19E7.22, T19E7.25, 21ur-10931, 21ur-8045,
21ur-7392, nhr-46, 21ur-8869, 21ur-12668, 21ur-2322, 21ur-14751, 21ur-10204, 21ur-7233, 21ur-7138, 21ur-5836, H16O14.77, ugt-19, 21ur-2987, 21ur-10477, H10D12.2, 21ur-10461, C49A9.4, 21ur-7234, C49A9.2, 21ur-12075, 21ur-10297, C49A9.1, F58F9.4, F58F9.3, sams-5,
21ur-12612, pqn-89, 21ur-15194, 21ur-12215, lec-11, irld-7, 21ur-14342, 21ur-9193, kola-3, 21ur-15484, 21ur-13556, cest-4, C17H12.11, 21ur-7761, 21ur-12369, 21ur-6689, H20E11.3, H20E11.1, 21ur-14312, 21ur-8870, 21ur-7170, C05B10.15, C05B10.19, C05B10.21, C05B10.18,
T22D1.21, cest-6, 21ur-9563, 21ur-5850, 21ur-14346, deb-1, 21ur-14731, kcc-1, R13A1.13, R13A1.14, F55G1.7, F55G1.19, R05G6.10, ima-3, F32E10.10, klo-1, tag-321, rsp-6, Y42H9B.7, C26B2.7, Y42H9AR.5, sph-1, mir-4920, pmk-3, sqv-1,
eppl-1, 21ur-13958, linc-135, cyp-33E2, 21ur-15295, F42A9.17, cyp-33E1, 21ur-14779, fdr-1, pgm-3, klp-11, F20C5.11, C33D9.3, C53B4.3, 21ur-13444, C53D6.t1, C53D6.11, 21ur-14054, pcp-3, C46C2.11, C46C2.12, T20D3.14, C10C5.4, F56D5.6, C33A12.19,
21ur-14552, amph-1, F58G6.3, 21ur-15257, ins-7, ZK1251.14, T13F2.2, K07F5.21, pyp-1, F44D12.2, ent-7, K04D7.8, K04D7.9, K04D7.10, ech-8, Y43C5A.2, 21ur-12335, thk-1, rad-51, R10H10.3, C02F4.9, him-8, R09H10.5, ugt-54, 21ur-14343,
Y69E1A.15, Y43E12A.6, mir-53, ard-1, zip-6, gtl-1, B0035.13, B0035.3, pfd-4, B0035.22, sms-1, ttr-50, lips-5, fat-6, ZK822.8, C42C1.12, C42C1.19, erl-1, K08E7.t1, K08E7.11, K08E7.12, K08E7.13, T23F6.3, ZK897.10, pin-2,
K08D8.7, K08D8.4, C32H11.4, cld-1, dod-21, dod-22, F55G11.3, dod-17, K10D11.5, C48D1.5, Y62E10A.13, F52G2.3, smy-9, 21ur-8789, Y45F10B.59, C08F11.13, 21ur-2161, 21ur-10990, 21ur-168, 21ur-7831, 21ur-6736, 21ur-4944, 21ur-3752, 21ur-4704, 21ur-14657,
21ur-11423, iscu-1, icap-1, 21ur-1127, 21ur-3098, 21ur-11147, 21ur-11384, 21ur-1393, 21ur-3268, 21ur-5615, 21ur-15509, ccar-1, 21ur-1346, 21ur-2167, 21ur-5419, 21ur-4611, Y67A10A.14, 21ur-7591, 21ur-10179, nspg-9, 21ur-5258, 21ur-4100, 21ur-10364, 21ur-7680, 21ur-7490,
21ur-7516, 21ur-11848, 21ur-481, 21ur-1944, 21ur-13712, 21ur-11862, 21ur-12749, 21ur-8495, Y57G11B.t1, 21ur-5344, 21ur-6987, Y57G11C.1146, eps-8, 21ur-2321, 21ur-550, 21ur-8718, 21ur-6261, Y57G11C.t1, 21ur-6217, 21ur-12336, 21ur-7052, 21ur-14503, 21ur-9109, 21ur-13572, Y57G11C.1131,
21ur-3749, 21ur-5072, 21ur-4115, 21ur-460, 21ur-13593, 21ur-7621, 21ur-14071, 21ur-11822, 21ur-7101, 21ur-6537, Y40H7A.10, 21ur-4753, 21ur-4970, 21ur-14952, 21ur-9758, 21ur-3147, 21ur-14511, 21ur-9475, 21ur-4222, 21ur-6866, 21ur-7610, Y105C5A.15, 21ur-13151, 21ur-8264, 21ur-4510,
21ur-4223, 21ur-5765, 21ur-11299, 21ur-11922, 21ur-2740, 21ur-10147, 21ur-12308, Y105C5A.24, 21ur-12894, 21ur-6796, 21ur-7343, 21ur-8073, 21ur-6263, Y105C5B.15, 21ur-3937, 21ur-11175, 21ur-1041, 21ur-1418, 21ur-23, 21ur-4591, H25K10.141, Y7A9C.1, Y7A9C.12, 21ur-15618, spig-12,
Y7A9D.t3, 21ur-3939, 21ur-5331, 21ur-9329, 21ur-15176, Y7A9D.66, Y65A5A.t1, Y65A5A.27, 21ur-2808, 21ur-2937, Y51H4A.t4, 21ur-2860, 21ur-2140, 21ur-3679, Y51H4A.25, Y51H4A.24, 21ur-11948, mel-46, lsy-13, T28F3.8, T02D1.8, W03F9.4, DC2.5, Y39D8B.5, dod-19,
dod-20, M02H5.8, nhr-203, nhr-99, nhr-55, nhr-131, nhr-132, F48G7.5, F31F4.1, icl-1, C05E4.16, sti-1, T02B11.8, fmo-5, pqn-54, fpn-1.2, nhr-177, nhr-117, nhr-256, ZK697.16, clec-205, Y32G9B.1, comt-4, Y40B10A.10, nhr-86,
ldp-1, cyp-32B1, cyp-33C5, nhr-226, Y19D10B.1, Y45G12C.1, C29G2.6, irg-3, angl-1, W02G9.4, thum-1, Y45G12B.2, lhgd-1, dhs-14, ifc-1, asp-8, irld-46, clec-210, apx-1, nlp-31, K09D9.1, C49G7.10, nhr-57, Y45G5AM.11, F32D1.3,
gmpr-1, fipp-1, rft-1, pmt-2, ugt-12, ugt-9, ugt-7, swt-7, sid-1, C03A7.13, ugt-48, C18C4.17, C14C11.4, acds-10, pgph-3, C10F3.16, F29G9.19, cpi-2, rme-1, K08B12.7, bcf-1, hpo-19, acl-8, cpt-6, W01A11.1,
acs-1, K04A8.1, EGAP9.3, ppt-1, mtl-1, T15B7.10, nhr-107, nhr-42, 21ur-11640, nssp-53, ugt-39, F09G2.2, F09G2.14, clec-214, folt-3, T05B11.10, hint-3, C26F1.1, mig-6, abhd-12, F20D6.5, srp-7, F21F8.6, clec-218, mpdu-1,
T23B12.6, F41E6.5, smk-1, fip-4, ZC196.4, B0507.2, ttr-47, gck-1, spl-2, gad-3, acl-14, tos-1, ttr-49, K06A4.10, acs-14, ehbp-1, C50F4.18, ZK287.9, drap-1, F40F9.14, F40F9.15, sru-40, fshr-1, ttr-46, rmd-2,
gtnt-1, C08B6.10, ceeh-2, col-151, ugt-1, egl-9, crp-1, Y32F6B.7, Y32F6B.9, ugt-33, xpo-7, hda-11, cat-4, ugt-34, 21ur-12286, spp-16, F17C11.4, anr-43, F17C11.6, pigt-1, C13G3.9, C13G3.10, C13G3.11, T04C12.1, nhj-1,
K10D6.4, K10D6.15, K10D6.17, K10D6.22, T19B10.17, T02E9.12, cnb-1, F55C10.8, C55A6.12, C55A6.16, C55A6.21, mfsd-8.2, F55A11.4, F58H1.3, C52E4.13, F57F5.t1, F57F5.7, cpr-9, add-2, pkc-1, R07B7.8, rad-50, twk-24, cdr-2, C54D10.13,
W04D2.8, W04D2.7, W04D2.14, F56H9.2, dhs-21, hrg-7, C15C8.7, ugt-5, ugt-16, C44H9.6, C44H9.7, anp-1, lipl-1, R186.8, inft-2, ceh-79, F53F1.3, F53F1.14, H37A05.6, rde-12, dct-17, F35E12.4, F35E12.13, F35E12.6, F35E12.10,
F20G2.2, F53C11.5, sel-10, cyp-35C1, stdh-1, T26F2.2, D1086.3, smy-3, cest-2.1, cest-2.2, cest-2.3, atfs-1, F14D7.6, F47B8.4, cept-2, dhs-22, clec-54, clec-55, R02D5.3, R02D5.16, R02D5.17, R02D5.21, R02D5.22, C54G10.1, fbxa-147,
haf-7, mpst-3, fil-1, C01G10.9, C01G10.10, aipl-1, fbxa-84, srt-22, nhr-246, fbxa-135, Y36E3A.2, T26H5.9, linc-123, F28F8.t2, F28F8.7, T06C12.16, cdr-1, nhr-108, F36G9.13, fbxa-99, srj-29, F14H3.12, fbxa-87, F10A3.4, K05D4.11,
glc-1, F11A5.t1, F11A5.20, oac-5, nhr-193, pptr-1, F13A7.11, Y32B12B.4, 21ur-15242, Y70C5A.3, oac-53, srw-75, mltn-11, W06G6.16, pus-1, ctps-1, clec-240, clc-12, F49H6.5, fbxa-180, F31E9.3, fbxa-188, fbxa-189, clc-21, C18D4.8,
fbxa-175, fbxa-176, Y6G8.2, Y6G8.6, F59A1.t2, Y26G10.t2, fbxa-156, fbxa-157, clec-48, Y37H2B.1, R10E8.7, R10E8.3, C08E8.4, C08E8.t2, Y51A2D.24, scl-20, Y17D7B.7, Y39B6A.21, twk-46, nceh-1, C25F9.6, C25F9.10, C25F9.4, C25F9.9, C25F9.15,
C25F9.14, Y43F8C.t8, clec-49, pcp-4, F19B2.6, Y113G7B.26, dct-16, Y38H6C.23, F26F2.3, ipla-3, num-1, F31D4.5, F25C8.1, ttll-9, M02E1.4, ife-2, F52D1.2, F57C12.2, F57C12.6, M6.10, T19D7.6, daf-3, F56F10.1, lmp-2, tsp-9,
fbxa-190, F19G12.4, F19G12.8, F19G12.10, F19G12.14, cebp-1, igcm-4, Y102A11A.14, Y102A11A.16, Y102A11A.1, F48B9.11, T14F9.8, vha-15, mir-248, mir-73, mir-74, T24D8.14, T24D8.16, C09B7.2, T02C5.1, igcm-3, F25H10.2, F25H10.5, C14A11.14, ntfc-1,
kin-29, F52B10.11, F52B10.14, F52B10.16, gbb-1, twk-26, K10B3.5, gpcp-1, mai-1, syx-6, F56E3.10, F56E3.13, F28B4.8, irg-7, dhs-26, rgs-7, cgr-1, C18B2.5, C18B2.8, tag-52, ZC64.8, ZC64.17, C16B8.3, ZK470.2, F48D6.4,
ets-9, C52B9.15, lst-2, asb-2, tmyb-1, nhr-45, aman-1, F55D10.8, F43C9.8, F43C9.6, kola-2, F39C12.5, F39C12.6, arrd-23, T07F12.6, sek-3, ZC449.5, cal-5, C31H2.7, C31H2.13, tbc-7, C31H2.12, mtm-5, Y34B4A.2, rga-8,
F32A6.t1, F32A6.12, C26B9.5, sek-4, C03F11.2, C03F11.7, C25F6.27, sym-3, sft-4, acp-5, dct-11, R07E4.3, R07E4.5, C15H9.4, C15H9.12, prx-3, C15H9.2, nnt-1, C34H3.5, C34H3.13, got-2.2, C14F11.15, linc-103, C03B1.14, fah-1,
pept-1, K04E7.4, cdf-1, ilys-5, kqt-1, C56E10.3, F38B6.4, smf-1, K11G12.6, bgal-2, cah-5, R173.10, F43E12.4, F43E12.5, lact-1, C10A4.10, linc-67, F08C6.5, PDB1.1, F27D9.13, gpx-7, C54D2.14, C39D10.8, C14F5.10, sdpn-1,
C34D10.4, C18A11.3, C18A11.1, mir-784, C46F2.1, K07E3.10, C17H11.6, drd-5, F41D9.9, tth-1, F16F9.4, D2021.4, H35N09.t1, H35N09.t2, H35N09.3, H35N09.4, K09E2.3, kreg-1, R04E5.9, cnnm-2, R04E5.t4, R04E5.t5, R04E5.16, rcs-1, C28G1.6,
C28G1.11, C28G1.t1, C28G1.8, nep-22, vav-1, C35B8.6, pkc-2, E01H11.6, gap-2, F49E2.5, C11E4.11, ifp-1, T09B9.4, lec-8, glo-1, F21G4.1, cysl-1, mir-49, F19C6.8, sek-6, ZC374.2, erd-2.1, F44A6.5, R07E3.1, cdk-11.2,
slcf-1, F14F3.5, R07A4.3, C05A9.2, C05A9.6, C05A9.3, C05A9.4, F47B10.12, dgn-1, W04G3.5, sulp-7, W04G3.11, W02H3.1, C05C9.t1, C05C9.t2, C34F6.11, hst-2, C03A3.2, F08G12.5, hizr-1, slo-2, pek-1, F46C3.2, C35C5.10, T04F8.7,
D1053.4, C34E11.4, Y62H9A.15, C49F5.t1, F42F12.4, lin-2, F17E5.6, atf-6, ivns-1, C02B4.9, pgp-12, cept-1, C52G5.2, C52G5.t1, T14G8.3, scav-4, K03A11.5, F17H10.t1, F17H10.8, asp-4, ptr-24, C49F8.5, C49F8.8, C49F8.9, 21ur-14870,
C29F7.1, cyp-13B1, rte-5, F02D10.t2, F02D10.11, H06A10.t1, H06A10.3, pab-2, F54B11.5, K11E4.t5, K11E4.t6, K11E4.9, K11E4.10, nhr-71, cest-13, F55F3.7, twk-23, F19D8.8, mct-3, K02B9.7, C04C11.16, C04C11.21, C33G3.t2, C33G3.12, F16B12.6,
T24C2.5, H01A20.2, H01A20.5, tap-1, bltp-3B, tmem-184, F33C8.8, sprr-2, acd-3, arl-7, slc-25A18.1, flr-4, H13N06.8, suox-1, lron-3, K09E9.1, C03H12.1, Y7A5A.1, Y7A5A.6, B0395.3, C30F2.6, T01B4.t1, T01B4.7, cah-3, K08B5.2,
C06G1.t4, C06G1.15, C06G1.8, F22H10.3, aak-2, F41G4.10, F41G4.11, F52G3.1, F52G3.7, sid-3, B0302.5, T25G12.6, dhs-30, tps-1, F31A3.3

Transcription factor: elt-2 (Transcription factor elt-2)
